Organism: Saccharomyces cerevisiae
Source: YeastEnrichr library GO Biological Process 2018
Set type: genes annotated to a Gene Ontology biological process

Genes (31):
ATG5 ATG9 SHP1 ATG27 VPS34 SEC7 ATG21 YPT6 TRS33 ATG12 ATG13 ATG17 ATG18 ARL1 ATG8 SEC18 HSV2 TRS85 EMC6 VPS30 ATG23 ATG2 ATG4 ATG41 ATG1
YPT1 ATG7 ATG11 HRR25 ATG29 ATG3

Gene list: autophagosome assembly (GO:0000045)
